# hyper-IgE recurrent infection syndrome 3, autosomal recessive

Organism: Homo sapiens
Source: GenCC gene-disease validity submissions

Genes (1):
- ZNF341 (zinc finger protein 341): definitive (autosomal recessive, ClinGen) PMID:29907690 PMID:29907691; strong (autosomal recessive, Labcorp Genetics (formerly Invitae)) PMID:29907690 PMID:29907691; strong (autosomal recessive, PanelApp Australia) PMID:29907690 PMID:29907691; supportive (autosomal recessive, Orphanet) PMID:30264496

Identifier: MONDO:0032654
